Organism: Escherichia coli K-12 MG1655
Source: iModulonDB, dataset precise815
Method: independent component analysis of an RNA expression compendium
Expression variance explained: 0.20%

Member genes:
- lysA (b2838): diaminopimelate decarboxylase [Amino acid transport and metabolism]
- yhcH (b3221): DUF386 domain-containing protein YhcH [Carbohydrate transport and metabolism]
- nanK (b3222): N-acetylmannosamine kinase [Nucleotide transport and metabolism]
- nanE (b3223): putative N-acetylmannosamine-6-phosphate epimerase [Carbohydrate transport and metabolism]
- nanT (b3224): N-acetylneuraminate:H(+) symporter [Amino acid transport and metabolism]
- nanA (b3225): N-acetylneuraminate lyase [Coenzyme transport and metabolism]
- yjhB (b4279): putative sialic acid transporter [Inorganic ion transport and metabolism]
- yjhC (b4280): KpLE2 phage-like element; putative oxidoreductase YjhC [Function unknown]
- nanS (b4309): N-acetyl-9-O-acetylneuraminate esterase [Function unknown]
- nanC (b4311): N-acetylneuraminic acid outer membrane channel [Cell wall/membrane/envelope biogenesis]

iModulon: NanR iModulon
Regulator: NanR
Category: Carbon Metabolism
Overlap with the known regulon: precision 90%, recall 82%
